BIOID mass spec resuts of M4K4 interactors
Homo sapiens, Enrichr library Enrichr Users Contributed Lists 2020

Set type: gene lists contributed by users
Resource: https://maayanlab.cloud/Enrichr

Genes (44):
PRPF19, TBL3, GRSF1, RBM28, DHX37, PPAN-P2RY11, TRIM26, CEP131, NOP16, NOP53, NMNAT1, MINK1, MTHFD1L, TNIK, PPAN, MOB4, STRN, PURB, CSNK2A3, ZNF512, MRPL11, NIFK, AP3D1, TBL2, DDX18,
ACTR2, UACA, TRIM27, KLHL7, SNX18, BAG5, CSNK2A1, RBM34, MAP4K4, DDX31, PLRG1, PWP1, TUBB1, NKRF, CCDC137, SLMAP, LACTB, DDX24, TANC2
